Organism: Homo sapiens
Source: ChIP-Atlas target genes
Method: ChIP-seq peaks within 1 kb of the transcription start site, averaged over public experiments; at most 1,000 genes are listed

Genes ranked by mean peak score (1000):
RBM27, SPATC1L, CHD8, RNF187, COQ8A, DOLPP1, BMAL1, AP3M2, ANP32A, YWHAQ, SLC25A25, NAIF1, PGP, SP2, NLK, CALR, KDM4B, ALKBH7, PABPN1, PPP5D1P, CALM3, TSACC, CCT3, MAF1, TRAF2,
KPNB1, ARRDC4, P4HB, RAB5B, TCF3, TEPSIN, NDUFAF8, SLX1B, SLX1A, BOLA2B, BOLA2, CNOT1, RFX1, RAB3A, LAMP1, ZNF775, LRCH4, FBXO24, GATAD2A, MPRIP, TMEM160, EIF4A1, CIC, TOM1L2, DRC3,
FBH1, ANKRD16, BOLA2-SMG1P6, NUCKS1, RBM42, CCDC77, HNRNPL, RPL32, PROSER3, HSPB6, HNRNPC, GPR108, STIP1, SRGAP2, RUMY1, OSTC, BAZ1B, STT3A, ZFYVE21, XRCC3, H2AZ2, TOM1, SKA2, PRR11, DNM2,
KAT6B, ARID4A, SHKBP1, KAT7, CHD6, LENG1, RAB11B, DGCR8, PRKACA, OSBP, EVI5L, ZNF8, UBALD2, RIOK2, PXMP4, HDGFL2, EFNB2, PRKCZ, FBXO5, TMCC2, PREPL, CAMKMT, DDA1, PHF5A, ACO2,
CREBRF, ZSWIM4, FAAP24, CEP89, SLC35E2B, TDRKH, ELAVL2, CYLD, ACAP2, TAF6, CNPY4, TXNDC16, GPR137C, SLC25A42, LSR, RASSF7, LMNTD2, MPND, PC, ZMYM2, EIF2AK3, GID4, ATPAF2, TUBB4B, ZNF687,
ATP5F1B, WASF1, CDC40, JUP, HHIPL1, CCDC85C, KMT2A, GBA1, IVD, GLRX5, SP1, HBP1, ANKRD39, CEP152, PAIP2B, ZSWIM3, ACOT8, HNRNPUL1, TOP2A, KMT5A, DCUN1D4, MTRNR2L2, YPEL2, ENSA, CGGBP1,
ZNF77, YPEL1, ABHD2, CNOT3, SNX12, PODNL1, DCAF15, OGDH, ZNF654, PRDM10, ACTL6A, GIPC1, PDK2, PPP2R5E, MSMO1, ANKHD1-EIF4EBP3, ANKHD1, ELMO2, FMNL3, BRWD1, TMEM218, TRAFD1, CDYL, UBE2C, HGS,
ARL16, JPT2, PRRC2B, SPAG7, HEXA, CHMP7, RCL1, NARF, CAMKK1, PMF1-BGLAP, PMF1, GNA12, RALGAPB, CENPA, TSLIG3C, CIART, TPRN, NRL, DCAF11, NFE2L1, GTF3C5, NUDT18, KHSRP, SDF2L1, TOMM40,
CCDC61, ATF7-NPFF, ATF7, SRGAP2B, RUMY4, RUMY3, ASF1B, ROGDI, ZNF143, RUVBL1, CFAP43, BCL2L1, EHBP1, MAP4, WASHC2C, TOMM40L, IFT27, WASHC2A, HAGH, FAHD1, BRPF1, SAP30L, CHCHD6, RPN2, MROH8,
PANK2, ATP5IF1, ORC2, KCTD9, CDCA2, YJU2, FDFT1, RAB4B, CDCA7, OSBPL2, GOT1, WIPI1, MTMR4, BBX, CTPS1, MTR, ABCB8, GRK6, G3BP1, PYCR2, BCAS3, PIN1, TEDC1, MPV17L2, ZBED5,
LOC101927572, ALKBH6, PIK3R3, TMEM45A, KIF1B, H2AJ, GLIS1, OXR1, ZSWIM1, RBM14-RBM4, RBM14, MTRNR2L8, GSK3B, MSANTD4, ATP5MC1, RAB40B, ZNF724, TCF19, CCHCR1, FLAD1, MYL12B, VEZT, FGD6, MACO1, BZW2,
ANKMY2, PDXP, ADRM1, GBF1, TROAP, ING1, FYN, RRBP1, CYB5A, SETD1A, FER, ZNF691, IGSF9B, RHPN1, DGAT2, TYK2, ENPP5, CANX, RAD9A, NR2C2, NF2, SMARCA2, CDIPT, ACTN1, KANSL1,
CNPY3, SOD2, GNB2, ABL1, TTBK2, NUDT16, PPP6R3, TRMO, ZNF718, LRP6, PHPT1, HSPA2, HMGCS1, MARCHF2, PAF1, ZMYM5, PNN, ARHGEF10, HOOK1, PTDSS1, MTERF3, PHF20, SPTLC2, GATAD2B, LMCD1,
KHDRBS2, DAZAP2, KLF6, MTMR12, POLR2J3, GMEB2, USP1, LRRC45, KDM4A, CENPX, HDAC4, MYH10, DHCR7, HES1, GOLIM4, SPSB3, UBE2I, CNNM2, CHLSN, ISOC2, STPG1, NIPAL3, TANGO2, ARVCF, NEMP1,
EIF3B, CYCS, SACK1D, C9orf85, ABHD17B, AKTIP, CBLB, ETV5, SLC35E2A, AK2, PCNT, C21orf58, KLF5, DOHH, TLE1, GET3, ZNF774, SNRNP25, POLR3K, PER2, ACAT2, STAT3, MAPK9, ARL17B, ARL17A,
KCTD7, HEXIM1, LZTS3, SRGAP2C, RUMY2, CCNJ, SIPA1L2, PGD, FUS, SAMD4B, GET4, AGPAT5, ATP6AP1, TNRC6B, CCNL2, ITFG2, UBE2B, CDKL3, SCAI, FAR1, WBP1, TIGD5, EEF1D, SIVA1, NUBP1,
H4C4, COPS7B, SLC2A8, STAT1, SEL1L, MEAK7, COPZ1, C10orf143, POLR1D, LNX2, RNF34, PRADC1, CCT7, ZBTB18, WFS1, PAXIP1, ZNF219, SMAD2, DNAJC3, MRPL4, RND1, CDK5RAP3, VCP, RAB8A, CALR3,
C19orf44, BABAM1, PDP2, DDX49, COPE, CEBPG, MTFR2, COQ7, RGS9BP, ANKRD27, TMEM94, ZNF555, TMEM205, LAMTOR4, METTL13, CCDC159, MARCHF8, UGP2, SMG7, WDR6, ACBD4, UROS, BCCIP, UACA, RAB39A,
CENPN, RUVBL2, GYS1, SPC24, MYH9, FRMD5, SLC11A2, CDCA7L, UNG, POLG, HDAC1, MAP3K3, CFAP77, CEP131, SWSAP1, SETD3, ILF3, CCNK, DNAJB5, CENPF, YIF1A, DERL3, PAK4, WDR25, WARS1,
AEN, DICER1, FAM204A, SOCS5, CAMTA1, PPP1R3F, FDXR, TPRG1L, ERI3, TBCB, POLR2I, CTTNBP2NL, RFX2, METTL9, BTRC, NGDN, PGAP2, PER3, LAPTM4A, LINC02210-CRHR1, ANP32E, LMTK2, SORT1, PPP2R5A, ZBTB45,
TLE4, SLC39A3, HYOU1, RFWD3, GOLPH3L, GPR180, ZBTB5, MXD4, WRAP53, TP53, C3orf18, EMC9, NFYC, SARNP, ORMDL2, TBC1D10B, MYL11, DUSP10, LMAN2, MVK, HOMEZ, CCT5, ATPSCKMT, PCYOX1L, SELENOW,
MTRFR, PKM, INAVA, RPA2, KANK3, IRS2, ST3GAL3, AIP, HSPE1-MOB4, HSPE1, HSPD1, EED, TRAPPC3, B3GNT9, ZBTB3, NEK2, TMEM53, KBTBD8, DBP, ARMH1, YJU2B, TPCN1, DRC10, SFXN5, FAM110A,
SIN3A, NRXN2, TMEM120A, PDIA6, HACL1, BTD, RMI2, RCOR1, NUMB, GABARAP, ARID5B, DCAF7, AKAP8, WASF2, NUF2, MLH1, EPM2AIP1, HMGB1, CDK16, CCNI, UBC, STARD5, FAM76A, STAT6, TESK2,
MTOR, PPM1B, TARDBP, HYCC1, DHX40, RPL27, BRINP2, PRPF40A, ARL6IP6, USF3, TPST1, NME1-NME2, NME1, HIF3A, CCDC102A, NDUFS3, KBTBD4, INTS4, WDR62, THAP8, WDTC1, PLCL1, KMT5C, XPO1, ADD1,
DPP9, ZNF785, NFATC2IP, GINS2, HIP1, DISP3, WHR1, LCA5, DXO, CDKN3, ARL6IP1, EIF1, SRM, DYNLL1, ZSWIM7, ZSCAN20, TTC19, ZC3H6, ATG9A, ANKZF1, INKA2, DUSP23, GNAZ, ZDHHC12, STK40,
NDUFS7, ZMPSTE24, FAM222B, ZNF574, L3MBTL2, IQCH, AAGAB, STX16, SHC1, CKS1B, HNRNPR, ZNF335, SLC39A1, CREB3L4, USP16, EXD1, DYRK1B, DDOST, CHP1, RCN2, FHIT, STK11, RBL1, MAMSTR, NEURL2,
KCNAB2, CTSA, ZNF292, MTHFR, CLCN6, KAZN, ATG101, H3-3B, SNX32, WAPL, LUC7L2, TTI1, RPRD1B, KCTD2, ATP5PD, UBB, ICE1, ZFAND3, HSP90B1, IPO4, HRAS, ZCCHC14, LRIG1, CNNM3, TXNIP,
SHPK, PAXBP1, CTNS, PDE6D, MRPL55, CDR2, TRIM45, CNOT6, SPRYD3, ZSCAN32, ZNF174, SSBP3, ZDHHC5, RPLP0, RNF5, HLTF, CDON, AGPAT1, E2F1, NAGA, SRP9, MIEF2, TMEM161A, CEP68, GALNT18,
MOV10L1, GNAS, STXBP5L, RNF103-CHMP3, RMND5A, FBXO33, EIF2D, FRAT1, KATNB1, HIBADH, TECPR1, TCF15, ONECUT2, WASF3, C7orf57, SPRING1, RNFT2, PPWD1, CENPK, ASL, IFFO1, EFCAB14, SF3A3, SMARCD2, NUCB2,
DUSP7, TNK2, RAB40C, OARD1, NFYA, NDUFA6, RRP9, PARP3, MYO9B, LZTFL1, IBA57, HAUS8, TTC16, SUN1, PTRH1, ACBD7, GGCT, MPP2, HACL2, FNIP1, PLPBP, PACSIN2, HMGN3, MPHOSPH8, AP2A1,
WBP1L, HDHD5, PSAT1, MPZL1, CCDC88A, EIF5, KDM6A, ARHGAP19, HINT2, NUAK2, TIGAR, S100A2, ACYP1, PSIP1, NOL8, CENPP, PLAG1, NSDHL, CHCHD7, CETN2, UNKL, SRPRA, RBFOX2, LTN1, H2BC12,
H2AC12, DNAJC27, ZFAND4, MNMIP1, RPUSD1, PRC1, GLCE, CHTF18, ENPP4, CLIC5, FANCF, MED24, OAZ1, AKAP13, AGFG2, CFAP20, RIMOC1, TSLIG1, RBBP4, TADA2B, PKNOX1, INPP5B, CFAP184, PDXDC1, ARL2,
CYTH2, ATAD2, RNASEK, TMEM60, PHTF2, NAPA, MCOLN1, ABCA7, ZBTB9, SFSWAP, IER5, SFXN3, PDZD7, RNF32, PRR19, PAFAH1B3, STARD7, ZNF76, ULK4, ZNF672, PNPO, MTHFD2, PWWP2A, PPIP5K2, GIN1,
CDC25C, EEIG1, SELENOI, CCAR2, ADGRF3, PGBD2, NDUFB3, HYCC2, CFDP1, RNF130, HMBS, EZH2, SFPQ, IMMP1L, HDAC2, ELP4, TSPAN15, FLCN, CERS6, ABCB10, ZNF595, RTN4, HSCB, CHEK2, IP6K1,
RBBP5, PINX1, DHCR24, AKR1E2, NKIRAS1, HYLS1, ARFGAP2, HEXIM2, PPIA, PPFIBP1, BAIAP2, ZNF300, SNRPD2, QPCTL, PNKD, TMX2, MED19, HMGN1, SS18L1, PSMA7, USP32, DDX50, CLCN7, ASH1L, FRYL,
TMEM242, JPT1, TUT1, TRMT2A, RANBP1, ANKRD28, ZNF367, RBM4, KAT5, F11R, TSPYL2, FBXO11, RMI1, HNRNPK, GSTO2, SIM1, HES4, ECE1, TIAM1, ADAMTS15, GTF2IRD2B, RLN2, ARNT, TEF, ARHGEF9,
NDUFA2, IK, TEX15, ZNF529, TEX19, SLC25A28, TIMM44, IFT52, H4C12, RBM15, PCNA, NUDT16L1, ACTR1B, SF3A2, PLEKHJ1, NDUFS8, DVL2, CNEP1R1, MVD, RHOBTB2, PRMT5, UQCRC2, GTF2H2C, FICD, ZBTB40,
FAM185A, TBCCD1, DNAJB11, CRELD1, OTUB2, HNRNPA1, CBX5, TIMM17A, IGSF9, ELOC, STAG3, SLC26A2, PIMREG, HERC3, GPC2, MAP7D1, UCP2, ZBTB8B, UFSP2, MANF, FRAT2, PTPDC1, H4C3, CD55, ITSN1,
HAUS5, CRYZL1, CASC3, VBP1, TTLL5, TMEM9, ERG28, SLC46A3, NCAPD2, MRPL51, SMC3, CAT, SPC25, GTF2H2C_2, DNAJB12, ATXN2, SRI, GTPBP6, FMN1, PPM1K, PIP4P1, IDI1, H4C8, ZNF436, TOP2B,
TES, UBE2Q1, CENPM, PSPH, DCAF4, CCT6A, VMAC, NDUFA11, ANKRD13A, PRMT2, MAGI3, GRAMD2A, DROSHA, C5orf22, TULP3, MFSD12, GUK1, GOLGB1, RUBCN, ATP6V0D1, ZNF564, SLC33A1, TCAIM, YY1AP1, MYLIP

Factor: KLF17 (KLF transcription factor 17)
